# CAMA-1

Organism: Homo sapiens
Source: Harmonizome dataset Klijn et al., Nat. Biotechnol., 2015 Cell Line Gene Expression Profiles
Set type: cell line
Association: gene-cell line associations by differential expression of gene across cell lines
Measurement: gene expression by RNA-seq

High expression (1381):
CFB, EAF1, NDUFAF1, COLQ, CEPT1, MARCHF5, ZMAT2, ISOC1, HARS2, AMFR, SAR1B, TMEM167B, LAMTOR5, TMEM161B-DT, POLD3, POLB, DRAM2, SDHC, ABAT, CFAP126, RABL3, TAF11, LAPTM4B, UBTD2, NFKBIA,
ZNF555, DR1, CNOT4, TMEM225B, GTF2E1, AHCYL1, GNAI3, IER3, MYLIP, NAT1, CSNK1A1, PPM1J, BNIP1, ATP5PB, ABCD3, DDR1, EEIG2, CRABP2, DDX20, RNF169, SPTSSA, AKTIP, ACOT13, MIR4639, TIMM17A,
ILRUN, CAPZA1, DENND2D, PSME1, MISO1, PPA2, XRRA1, ZNF217, KNDC1, PSMA5, ZNF615, BLTP3A, COX6C, TMEM63B, EIF4E, PKDREJ, FBXO9, RNF14, LDAF1, GPAT4, ZBTB9, IFT27, S100A14, ZNF433, CANT1,
SMAD5, SLC50A1, PRRC1, GOLGA5, UEVLD, GPR107, ZNF836, CDC23, DAXX, RHOT1, BAG4, CFDP1, STRN3, SERF2-C15ORF63, C17orf107, SKP1, BAHD1, STX6, MIPEPP3, IK, C6orf62, DBT, NINJ1, FAM114A2, HIPK1,
TUBGCP4, MRPL22, ALG14, KLHDC10, EMC4, ZNF805, SLC39A7, GNB4, RBL2, HYPK, ARHGEF37, GREB1, CDKL3, ZNF823, ZNF442, ZNF616, CLCC1, RNF5, PYGO2, METTL6, S1PR5, MAPK9, MT-ATP8, PPP2R5D, ZCCHC10,
ERCC4, PDIA3, MIR1282, BID, AMIGO1, ERLIN2, PLIN5, CHMP5, STAP2, PPIP5K1, APTX, CA12, ZSCAN29, HSPA4, FNBP1L, FBXO38, BTN3A1, CAPN7, PPP1R11, GLO1, LTAP1, HSPA1A, WNT4, CTSO, WDR47,
TBC1D9, TIPRL, ZNF28, SOD2, HSD17B4, SEPTIN8, SEC22B, STAT3, RHOC, LOC93622, ACBD6, CHRNE, LSM2, KITLG, PRUNE1, ZNF561, GOLGA7, HACD2, ZNF354A, PDIA3P1, SERTAD3, LINC00663, ZNF564, RAB11FIP1, TP53BP1,
EIF1AD, LSM1, LOC100130746, CYB5A, GOLM2, TYW2, SEC22A, PSME2, NUP205, IL32, ITPKC, ZNF613, RAB13, MT-ATP6, FAM8A1, RSBN1, ZNF627, HSPA1B, CCDC43, HAX1, VPS39, ETV7, PITX1, C5orf15, KMT5B,
C6orf47, VPS52, GDAP2, ZCRB1, RAP1A, GSTCD, YWHAEP1, HBP1, BBIP1, ZBTB22, MRPS10, ZFP90, KLHL8, CDC37L1, S100A13, FRA10AC1, ZCWPW2, SYT12, H2BC5, PLPP5, PDCD4, SNAPC3, HCG25, HMOX1, DDHD2,
PEX11A, HDAC3, GPBP1, GCA, KRABD5, TRAFD1, ZNF304, CBY1, STYXL1, DPH5, MOV10, DCLRE1B, CLK4, OPHN1, COPS2, ACACB, TESMIN, ZNF14, SERF2, RAB9A, ZNF16, HSD17B8, CLU, ZP3, LYSMD1,
EFNA1, LAGE3P1, NDUFB4, GCC1, CASP7, ELOVL5, TOMM70, STXBP3, TMEM203, UQCC2, ADAMTS4, ZNF264, ZNF763, ZFAND6, CCDC175, SPICE1, KBTBD7, MRFAP1L1, HEATR4, USP8, CCDC117, RRN3, MIR4680, UIMC1, PBX1,
CILP2, PPP1R26, DARS2, UQCRC2, IFITM2, RNF111, AP1G1, COG6, EXD2, NIPSNAP1, CDC42EP4, FTO, HMGN4, MTFR1, BPGM, UBE2R2, ADAR, PLGRKT, CD47, ANKHD1-EIF4EBP3, ZNF20, FAM220A, SLC2A6, TRIM39, NEU3,
HDGF, EIF3J-DT, ZNF702P, IL6ST, CDC73, MED28, ILF2, KIAA0232, CYB561D1, ZNF554, ANKHD1, ZNF398, ZBTB41, RBM27, PAIP2, ZBTB6, ARL1, LOC283038, ZNF623, SPTY2D1, ZNF57, LOC646999, OXSM, EML2, SLC30A1,
TMED9, PANK3, KATNBL1, H2AC6, RNPEP, ACTR6, CNOT6, GCH1, GATA3, ELMOD2, LINC02878, NHERF1, COPS9, WEE2-AS1, SLC25A41, MAPK14, OSTF1, SLC30A5, MFAP1, SCARB2, VASH2, SOX4, ZNF815P, ZNF77, HCP5,
PCYOX1L, WDR55, DDAH2, FAM177A1, SKP1P2, SIAH2, NBR1, NDUFB6, FLJ37035, SEC23B, PPP6C, FKTN, ZSCAN32, PDE4B, MTA3, MFAP3L, CNOT8, PKD1L3, MRPL42, VDAC3, SH3BP5, TCEA3, UBE2D2, TADA1, ERCC8,
MFAP3, SSR2, GSTM3, ZNF709, CSTB, ARMC1, CDIPTOSP, PTGES, ASH2L, PPP2CA, STX17, MSL1, PIAS3, RUFY1, NTAQ1, RCOR1, PHAF1, SLC39A11, ERMP1, SEC24A, PLA2G4C, PP2D1, LARP1B, CDC5L, MISFA,
TAF13, FKBPL, ZNF468, NDUFA5, TEX9, LRRC1, GTF2H4, ZNF451, FNTA, UBQLN4, RIT1, KREMEN2, TINCR, CAMLG, GLUL, TRIM27, UBR2, ZNF844, SLC16A14, LURAP1L, FBXL5, INTS12, POLR1H, RAB5A, NDUFA13,
MYNN, SLC7A2, ODR4, ZNF625-ZNF20, JAK2, ZNF799, EFNA4, STMP1, OCRL, MED7, MACIR, TRAF3IP2, DNAL4, LOC100508782, SLC25A17, SNRPC, SRP54, LEO1, NDUFB5, HMGXB4, LRRC61, TMEM68, ZNF614, RAB23, JKAMP,
CHMP2A, MBOAT1, PPM1A, RAB3D, TGIF2, ZNF552, SLC22A5, HPF1, MOB4, GALNT11, WDR3, CCNG2, NFYA, TAPBP, NUDT12, PEF1, RAD50, ZCCHC2, ZNF816, ACBD3, SCAMP1, POLR2M, ACSL1, MT-ND4L, PEX19,
RNF139, CCDC167, F12, IRX5, CRYL1, H2BC21, ZNF396, SLC25A24, CGRRF1, RARS1, PDZK1, NR1I3, BAG1, TNFRSF18, TBC1D12, RGL2, TEAD2, ZNF322, PRORP, GPD1, METTL25B, PBX2, GDPD3, H3C10, H2AC13,
ZNF525, THSD4, GON4L, UBE2B, LRRC8E, NUB1, PXMP4, DNTTIP2, ELAPOR1, PADI2, SAYSD1, NDUFA6, AP3M2, ETFA, NUDT3, QNG1, TTC1, ZNF813, STK16, KGD4, VANGL1, PFDN6, NELFE, ARF5, ZNF766,
SEPSECS, CELSR2, ZNF250, NDFIP1, GGNBP2, UTP14C, MRTFB, COPB2, TRERF1, NFKBIE, RPS3, PIGN, STK3, GSTM4, GIN1, RIOX1, CKS1B, USO1, CPT1A, ING2, FBXW2, TMEM205, PSEN1, WWP1, SCOC,
DRAM1, DIRAS1, SLC27A3, PHF20, ZFP62, INPP5J, PPP1R15B, LCMT1, ZNF791, SNX18, KCTD20, CUL3, TUBD1, TMEM9, RNF39, MALAT1, IRF1, ARFIP1, DNAAF1, APIP, ZNF443, TMED5, BOD1, ETNK2, AP3B1,
CYC1, STAU2, PRKAG1, GPSM2, PTMA, MIR3655, BRF2, GPAM, MTX1, ZNRF2, FAM234B, ZNF350, GALNT6, FRRS1, MICA, SLC39A6, FBXO24, GRIK1, TRAPPC9, C18orf32, KDM1B, SYNGR1, ZRANB1, ZNF32, LYSMD3,
IPPK, XBP1, SPCS2P4, ZNF846, LRRC57, MICB, PIK3R3, ZNF876P, DPF2, SERPINE3, RPL7L1, NAA30, ZNF510, MTF2, CALCOCO2, FBXO36, CNEP1R1, THUMPD3, TRAPPC13, CHCHD4, MAN1B1, PKIB, GET1, PPFIA3, NEDD1,
PIP4K2C, ZBED8, NKAP, YY1AP1, RPS14, SLC25A18, MRFAP1, DNAJC25, UQCRB, PLEKHF2, UQCC6, RBIS, MRPL14, ZCCHC4, PHF1, ARF6, REEP5, MAPKAPK5-AS1, JTB, YIPF6, TRMT1L, COMMD10, FBXO6, ADORA2A-AS1, RHOV,
CWC27, TOPORS, B4GALT3, GATAD2B, DENND4C, MIR4720, DRG1, MT-CO2, GSK3B, HADHB, SLC29A1, C8orf33, ASB8, SPPL2A, KRTCAP2, TOP6BL, UQCRQ, COX7C, TESK2, ARFGAP3, ZNF252P, SIL1, ELL3, TMCC1, CCDC91,
TARS2, RTF1, TRAPPC11, ZNF7, SELENOM, CKS2, NCK1, RND1, C4orf33, ZNF320, KCNK6, GEMIN2, KAT6A, UBE2K, TXNIP, EFCAB11, EXOC4, EMC3, SLC39A9, YBX2, CARNS1, MIR555, RNF19A, NAAA, B3GNT2,
SRP19, GPN3, TRMT10A, PDHX, CYRIB, GPR108, DHRS7, TEX19, WIPF2, NSD3, CLSTN3, ALX3, NPR3, DKFZP586I1420, ZNF652, H2BC6, USP27X-DT, ADORA2A, DND1, SLC13A3, ZNF184, RBX1, DAP3, VPS72, UBE2W,
NSD1, COX7B, COPG1, RAB25, OLFM2, CDADC1, SPAG17, UBE2Q1, MAPKAPK5, IFIH1, C2, PREX1, TOB1, ELF2, LYPD3, SF3B2, LINC00847, PCNP, TMED10, ZBTB5, DTWD1, MTM1, AK3, MIR1244-1, CHCHD6,
B2M, TMEM229B, FRS2, ZNF34, TRIM45, LINC01588, MT-ND6, OAZ2, AMN1, LMTK3, BEST1, ZNF432, PTP4A2, DCTN4, SCAMP3, ATP6AP1L, ZNF563, SLC2A4, NEDD8-MDP1, DEPDC4, CLINT1, NSMCE2, TOMM6, CTTNBP2NL, ZNF862,
NQO1, THAP9-AS1, ITGAM, RAB1B, NKAIN1, IFI6, FADD, RPL41, APOL3, TRAPPC2, MGAT4A, ARF2P, ATP5PD, SRPK1, BNIPL, EARS2, RAB2A, DCAF10, ZNF274, RPS18, PEX1, HERC1, CATSPER3, LARGE1, GALK2,
LITAF, MAPT, SLC66A3, NEDD8, RAPGEFL1, BTN3A3, MTX3, ZNG1A, NFS1, ALDH9A1, PIERCE1, TMEM14A, ZNF260, C20orf144, DNAJC14, DNAJC27-AS1, SSR1, BANF1, CDC42SE1, GRHL1, HCG18, ZNF410, KLHDC9, PLIN4, SLC25A30,
RPS10-NUDT3, IFI30, SEZ6L2, SEC16A, NEURL1B, CAGE1, FHIP1A, POGK, EMC7, MAP1LC3B2, PURA, C1orf162, ALDH3B2, MCCC2, NSF, RNF135, ABCF1, MFN1, PLPBP, SCYL2, SYNJ2BP-COX16, RFX5, ZNF778, MFN2, TMEM38A,
COX6B1, TBC1D22B, COX16, TRIM69, UBB, YIF1A, KANSL2, UBE2H, PFDN5, TATDN3, POLR2K, ZNF230, TSPAN33, UQCRBP1, MFSD6, SRPK2, ERGIC2, SLC4A5, FBXW11, TTC39A, KIAA0040, ZNF641, COPS4, PPP2R5A, ZNF700,
BPHL, EIF3J, IL27RA, FSIP1, ZNF143, PBXIP1, RABGAP1, ZFYVE19, SLC71A1, SMKR1, FLAD1, PEX2, ZCCHC17, ATP6V1F, FBXL20, BCORL1, PPIC, LOC283588, SAP30L, REPS2, SUCLA2, GEMIN8, MLF1, BTN2A2, GOSR1,
PLPPR3, INTS8, DAPK2, VAMP4, CFAP263, METTL4, PRSS54, ZNF607, GGCT, DEDD, KLHL28, NDUFC1, RAB29, ATP6V1B1, FAM76A, CPEB2, IRF2BP2, MREG, OSTC, LOC100294033, RARA, TEX14, ISG20L2, HECTD1, MAD2L1BP,
MCUR1, GOLGA2, N4BP2L2, MAPK8IP2, H2BC12, NUDT17, SORD, CARINH, GAPVD1, SLC35D4, PHYH, TJP3, NUCB2, SNX6, EIF1B-AS1, RMND5B, PPIL3, C1orf56, LNX1, MIR573, ZNF165, CEL, HSPA6, SPOPL, POC1B,
MORC2, BLVRB, COG3, BST2, CREB3L4, TM2D2, HGD, ASH1L, ETF1, RWDD3, MKRN1, CAB39L, TRPS1, PGGT1B, C5orf24, TFAP2A, SMIM14, SLC35A3, MRPS33, RAD23B, BTN3A2, TNFAIP2, UBAC2, ABCC11, FER1L5,
GLTP, SLU7, PEX13, SLC35E1, SMIM22, LRRC75B, PEX11B, GCLM, MOSPD3, ASS1, ALG11, SUOX, LSM3, PLA2G12A, VPS25, ARF3, RASD2, PPFIA1, FAM227B, YIPF2, CANX, SHLD2, ZNF234, SLC26A4, CSNK1G3,
RUSC1, GOLGA4, SLC7A8, CDC42, HLA-B, ZSCAN16, SIAH1, DUSP2, RALGPS2, PDCL, APH1A, WHR1, CLN3, GMPR2, NUDT9, ZBTB7B, YIPF5, ZNF562, ZFP1, TGFBR3, FECH, SARNP, FAM174A, SNAPIN, MRPL24,
TMEM192, ATXN3, TENT5B, SMU1, TOMM40L, SPCS2, CISH, SHOC2, CSRNP2, TMA16, PPP6R3, MT-TE, GOLPH3L, LRRC37A6P, TXNRD3, POLDIP3, TDP2, C6orf136, ZNF845, EIF4EBP3, LOC401052, JMY, HSD11B2, AGL, UBE2L6,
EMC2, SNX4, SCYL1, REL, ZNF571, HSDL1, MARVELD2, CACNB3, TBL2, GKAP1, SCFD1, KIF9-AS1, EIF4ENIF1, MORF4L2, GRPEL2, SURF1, PPT1, HSBP1, COIL, RNF41, PIP5K1A, ALDH5A1, MARK3, VSIG10L, ZNF490,
BRD2, RAB17, GPX4, IRF2, ZBTB8A, UBA6-DT, DQX1, HLA-F, NDUFAF5, SELENBP1, GSKIP, PPIL1, PPP1R3D, OARD1, FAF2, LTB, ZNF137P, NIT1, TMEM39A, NUP153, DNAJC17, RAB5B, RCBTB1, MTMR3, THAP1,
HLTF, REPIN1, ZNF107, TCP10L, MORF4L2-AS1, CACNA1I, IFITM1, GRTP1, AKAP8L, TRMT5, SEPTIN3, SNORD21, PTGR2, EPB41L5, GGPS1, SGK3, RAB24, RDM1, SLC43A2, CINP, B3GNT9, ATP5MJ, OSBPL11, B3GALT4, WBP1,
ALDH2, ZC3HC1, CAP2, SLC31A1, SIDT1, CMC2, MPP2, PRPF38B, NAXE, MED13L, NFKB2, KLHDC8B, ZBTB11, WASL, TAMM41, C8orf44-SGK3, MRPL40, INTS6, ENTREP3, LOC113230, ZC3H12A, SKIDA1, ACSBG2, DAD1, ZNF761,
PAXIP1-AS2, RAB33B, TMEM131L, VCF2, NRARP, ZNF821, DHFR2, SRP72, PRPS2, RNASEL, TBCA, SULT2B1, KCNE2, CLN5, NDUFS2, NOMO3, ZNF461, CD72, ZNF808, PGM2L1, TEX2, ZNF212, TMEM186, SARS1, FRMD6-AS1,
MTIF3, OXNAD1, WFS1, RAB11A, DENND1C, HIP1, H2AC7, YME1L1, ZNF146, DHTKD1, PCBD2, RBM22, DNAJB9, NSUN3, TAF12, MIEF1, MGC27345, UBE2Z, TMTC3, LOC100131347, CD14, AFF4, ZMYM2, UBE2D3, TM9SF2,
C22orf39, CTSF, RAP2C, LRRC73, COMMD2, SNX27, CSNK2B, BLVRA, RNF5P1, KLHDC3, CACYBP, ZBED8L, PDS5A, IGIP, WDR48, RHOB, FBXO8, CLBA1, PROX2, PCCA, ZNF600, SMG7, AASDH, VDR, NDUFA2,
C3, CMC1, ZNF226, UBN2, RASGRP1, ZNF780A, ZMYND10, ARNT, RAB14, COPS5, SNU13, SRP14, MUC1, TIMM29, SERP1, FRG1, SRA1, E2F3, SPTLC2, SASS6, TNFSF10, UBE2A, PSTPIP2, IFNGR1, NAA15,
RIBC1, RPRD1A, AIF1L, ZNF713, ZNF680, LINC00957, RBM18, ZNF106, AQR, MAPK6, KIF3A, SUMO2, DNAJA2, CNIH2, AMPD2, WDR26, SCCPDH, CUL7, SNX2, SFXN1, KLHL31, GUSBP15, H2BC8, FAAHP1, PPP1R26-AS1,
FAM86C2P, FKBP5, TSPAN17, ZNF467, PRPH, DNAJC1, SP6, IQCH, RUNDC3B, DTNBP1, ZNF888, MBD4, KLF9, HLA-J, MIR4647, SETDB1, S100A16, GBP2, PEX11G, IGFBP4, PARD6B, SCAI, PAF1, MED20, BTBD8,
NFIB, CRTC2, TMEM141, LINC00921, OGFOD1, ULK4, PTGES3, UBE2E2, IFT20, LOC728730, METTL2B, RABAC1, SLC30A7, ATOX1, TMEM183BP, PTK2, HES1, C6orf89, USF1, SLC19A2, ANKS1B, H1-2, HSCB, SDF2, TOM1L1,
ZRANB3, CCZ1B, MYORG, HLA-C, APLP1, AP1AR, TAF7, LACTB, NAA35, SATL1, USP38, MIER3, SAP18, ZNHIT3, RGS14, TSLIG3B, CDR2, MAP3K1, ZNF875, USP50, TXNDC16, MGST3, SLC39A1, ANKEF1, CFAP97,
PDIA4, SETD3, LAMTOR2, KLF10, TFAP2C, ABHD16A, ARSK, DYM, SYT15, ZDHHC20, RETREG1, PNPLA3, VPS45, DECR1, PPP5D1P, ZNF425, LOC100505666, CMTR1, A4GALT, UNC119, NECTIN4, EEF1AKMT2, ANXA9, SLC5A6, LINC00482,
PHF13, TPMT, MED4, MXD3, PIK3IP1, TPM3

Low expression (236):
BRD7, TENT4B, LOC100506922, SLC23A3, TAF6L, ADCY7, ATG2A, DHX37, INPPL1, GAPDH, ECHDC1, UBE4B, OGFOD2, SLC9A6, CYP20A1, LOC100652758, CCDC15, CC2D1B, PRPF19, ARMC5, LOC100129361, OTUB1, LOC100507634, TUT1, SMG6,
WDR6, TOE1, TEX261, ZDHHC8, NOTCH4, SLC25A25-AS1, NCOR2, ADI1, HNRNPDL, MUTYH, STARD4, EIF2B1, SNORD46, PI4KAP2, LOC100507283, RNF145, STK11IP, C1orf53, UQCC5, SNHG1, ZNRF2P1, BACH1, ZGPAT, HYI, FKRP,
SPATS2L, RNF34, DMAP1, SNORA55, ABHD14A, NT5C2, ARHGDIA, VPS51, BTBD19, LINC01465, ARAP1, TCTA, PTPN23, AACS, LMO4, ZC3H4, DVL2, WASH2P, KLHL2, RAB35, IBA57, CCDC86, NPIPA5, SZT2, NADSYN1,
SNRK, RNF220, LANCL2, CLN6, EWSR1, MAPK7, SCAND1, SETD1B, KMT5A, ADGRG2, MAT2A, LOC100130172, ZZEF1, CLPB, DUS3L, SLC15A4, LOC731605, GATD1, PDCD11, STXBP5-AS1, SIMC1, MFSD11, PGM1, NAALADL1, RASSF1,
PCSK7, KIF13B, ATP11B, MAPRE2, CASP9, BBX, GNB3, BCKDHB, SGPP1, RPS6KA3, PSMC3, LRTOMT, YBX1, UCKL1, SFXN2, DLG2, FEN1, RBM5, MSANTD2, MNT, TMEM222, SNORD55, TSPAN3, ARFRP1, SNORA48,
BRI3BP, ANKS6, P2RX5-TAX1BP3, CZIB, INAFM2, PHF10, DDX51, PDE4D, PIANP, SLC25A34, NUDT22, FLRT1, VWCE, TMEM101, NEK8, SENP6, ASRGL1, PRKD3, ATP2B1-AS1, BAG2, UBAP1L, VAMP2, CA13, ITFG2, ARAP1-AS2,
RBM10, PDE2A, LOC730183, LDAH, SEMA3F-AS1, RBM4B, MROH7-TTC4, TADA2A, BCL2L2-PABPN1, AP5Z1, OVCA2, SNHG21, MTG1, TRIM68, CEP295, INCA1, PBX3, SNORD43, LINC01089, LMO7, PDZD8, COXFA4L2, PABPN1, REX1BD, WDR74,
CEMP1, SDHAF3, KDM2B, PRNP, DDB2, VPS11, DPH2, LOC100293704, SNORD26, TBC1D1, TTC4, DPH1, IGF2BP2, ELAC1, POLR2J4, CPSF7, SGSM2, PRKAA1, ZCCHC8, FAM135A, ZNF575, TTC31, POLE, TPI1, ST7,
ADCK5, C1GALT1, ZNF738, RAB11B-AS1, HGS, SLC38A10, MLXIP, PDK1, SPRING1, SPON1, BIN3, MTMR2, ICA1L, MBD3, PALM2AKAP2, NSMCE3, LOC648987, NAA40, FLACC1, SLC22A20P, ENO3, NAA38, GPS2, PPP1R12C, STAMBPL1,
FBXL14, SF1, GPR135, ARHGEF1, ENTPD4, SPHK2, KNTC1, AEBP1, ERI3, MTA2, ADRM1
